Ellis-Van Creveld Syndrome
Homo sapiens, Harmonizome dataset DisGeNET Gene-Disease Associations

OMIM mapping confirmed by DO. [SN]. (Human Disease Ontology, DOID_12714)

Link: https://www.disgenet.org/browser/0/1/0/C0013903
Set type: disease
Association: gene-disease associations curated from genetic association studies
Measurement: genetic association by data aggregation from genome-wide association and other genetic association studies

Genes (11):
CRMP1, DYNC2LI1, EFCAB7, EVC, EVC2, GLI1, IFT57, KPNA4, MSX1, STK32B, WDR35
